# negative regulation of skeletal muscle cell differentiation

Organism: Macaca mulatta
Source: Gene Ontology annotations
Aspect: biological process
Evidence codes: IEA electronic annotation

Any process that stops, prevents or reduces the frequency, rate or extent of skeletal muscle cell differentiation.

Genes annotated directly (1):
- MYOCD (myocardin): involved in, IEA

Further genes annotated to more specific terms (4):
- AKIRIN1 (akirin 1)
- MSTN (myostatin)
- SIX4 (SIX homeobox 4)
- EPHB1 (EPH receptor B1)

Identifier: GO:2001015
Parent terms: is a negative regulation of cell differentiation; is a regulation of skeletal muscle cell differentiation
Regulates: negatively regulates skeletal muscle cell differentiation
Child terms with annotated genes: negative regulation of satellite cell differentiation (4)
